Organism: Caenorhabditis elegans
Source: Alliance of Genome Resources curated wild-type expression

Genes expressed here (5):
- egl-18 (Putative transcription factor egl-18): (Nematoda Life Stage, in situ reporter) PMID:11532911
- elt-6 (Transcription factor elt-6): (Nematoda Life Stage, in situ reporter) PMID:11532911
- hlh-2 (Helix-loop-helix protein hlh-2): (Nematoda Life Stage, immunohistochemistry) PMID:9187144
- pes-1 (Forkhead box protein pes-1): (Nematoda Life Stage, in situ reporter) PMID:8162851
- pha-4 (Defective pharyngeal development protein 4): (Nematoda Life Stage, in situ reporter) PMID:18587405

Structure: ABalpaapp
embryonic cell
Identifier: WBbt:0006708
Parent terms: is a embryonic cell
